Organism: Homo sapiens
Source: ChEA3 tissue library, adipose
Content: genes co-expressed with the factor in samples of this tissue

Co-expressed genes (300):
NEFHP1, TLX3, OR2J1, RP11-21G15.1, TNP2, POM121L10P, OR2A12, SPATA31A1, FKBP4P7, RP11-794P6.2, ACTL9, TMPRSS6, IL9RP2, GSX1, KRTAP10-11, USP17L11, MARK2P11, EMX1, CD164L2, RP11-359H3.4, GPR148, RP3-407E4.3, OR5BD1P, DDX11L16, TEX13B,
OR1F12P, TRIM51CP, GRK1, PRR36, SINHCAFP3, ATOH1, GNG13, FEV, HOXB1, PRAMEF5, WNT8A, RP11-702C7.2, KRTAP10-2, RPEP2, OR2L9P, ORC6, CH17-53B9.4, AC105339.1, AC114783.1, USP17L24, USP17L25, USP17L26, OR8B9P, OR4E2, FSCN3,
RP11-823P9.3, KCNK9, KCNJ9, LMX1B, ZAN, ACTR3BP1, SCRT2, RAET1M, RP11-652G5.1, CHRNA4, CPNE6, SPATA31A5, OR2V1, POM121L6P, EPS8L3, RP11-863N1.4, CCDC27, TEKTL1, GOLGA6L2, SPMAP2, KNCN, IFNL2, HTR3C, NDST3, FOXN1,
MUC6, MUC4, OR2T6, SLC22A8, SLC32A1, RP11-98J23.1, MUC12, HNRNPA3P11, MTND5P31, KLK15, TTLL8, COL2A1, CACNG8, RP1L1, OPN1MW, PAX2, CACNA1B, MTND5P16, UCN3, APOC2, KCNC1, AC079355.1, SPATA31A6, SPATA31E3P, RP11-114H24.2,
PSMB11, OR10W1, TMEM179, KLK4, EPHA8, MTCO1P25, ALG3P1, ABC13-47488600E17.1, RP11-87O11.1, BOD1L2, INHBC, FKBP4P1, RP11-325O24.5, OR4S1, RP11-989E6.11, IGFN1, OR51V1, GPR179, KRTAP10-10, FAM180B, EIF4BP4, RP1-197J16.2, SPMIP7, MIPEPP2, GARIN5B,
AC090960.1, OR5J7P, OCM2, AC006328.1, AC012005.2, MTND2P21, SAGE4P, CT476828.21, CT476828.5, RP11-179G8.1, MUC2, KRTAP6-2, OR51A1P, OR8V1P, LLNLR-304A6.2, CAPN13, OR6K6, ST8SIA2, RP4-614C10.5, OR2G6, PLA2G2F, CIMIP5, MTRNR2L11, RP11-279E1.1, AC124944.4,
GRM4, ZDHHC22, PCDH11Y, GOLGA8G, FOXB1, SCRT1, CBX1P5, PRR20A, PRR20B, PRR20D, PRR20E, SLC34A1, RP11-65B23.3, SLC29A4P2, MTCO1P46, CGB7, PNMA5, ACTL6B, RP11-60C6.6, MTND6P8, FGF17, U82695.5, PRSS27, SOHLH1, KRTAP10-8,
ST13P21, FAM221B, OR6C73P, SLC6A11, MTCO1P54, GGT3P, FOXP3, GNG4, ISCA1P2, RP11-293F5.8, YY1P2, AE000658.25, SPATA31B1P, RP4-560B9.4, TULP1, PAICSP3, RP11-342M3.2, ASCL1, FGD5P1, RP11-1023L17.2, REXO1L6P, MROH7, PAX4, KIAA1328, SEZ6L,
OTOG, USP17L21, RP11-58E21.1, MAST1, MTCO2P23, AC062022.1, USP17L23, OTX1, FGF23, PGLYRP2, OR5E1P, RP11-69I13.1, NPBWR2, RP11-460B17.1, SCGB2B2, COX6B2, HAP1, PRNT, FOXI2, GRID2IP, CTB-88F18.4, TMEM235, HTR6, RPL18AP2, OR10P1,
ADAM30, TNFRSF13B, PLSCR5, ATP6V0CP1, JPH4, RP11-1217F2.22, RP11-451H23.1, MAGEA9B, OSBPL9P4, ST13P2, HMGB3P5, MUC17, TUBB8P5, PCNAP4, RPL5P19, DMRTB1, OLIG3, TLCD3B, CRX, PSG2, COL11A2P1, KRT127P, KCNH4, GFY, DNM1P34,
RP4-560B9.6, DNM1P31, OR51A5P, AC009299.4, KCNT1, RP11-104H15.12, KRT42P, RP11-93M12.1, CREB3L3, AC069513.1, FAM90A27P, CDY1, RTP5, TEX28, MUC3A, RP11-552E4.3, GARIN6, U82671.8, PCDH11X, MRE11P1, SLC25A51P3, HYPK, DPYSL5, GOLGA6L1, MTRNR2L10,
PLK5, REXO1L1P, RPL7AP25, OR3A5P, FAM131C, ZNF734P, RP11-580P21.1, XXBAC-BCX105G6.12, GRM2, C2CD3, LCE6A, SDK2, RP11-285M22.2, ABHD1, CYP11B1, OR6C64P, MBL2, GOLGA6L6, RP11-404K5.2, RP11-23J9.3, SPACA6, RP11-677O4.4, ASIC4, MTND1P35, NCAN

Transcription factor: OTP (orthopedia homeobox)
